Organism: Homo sapiens
Source: Enrichr library Rummagene signatures
Set type: gene sets mined from supplementary tables of open-access papers
Resource: https://rummagene.com/

Labelled up (220):
A1BG, AHNAK, AHR, ANP32B, ANXA1, ANXA2, ANXA2P2, ARF5, ARHGDIB, ARL6IP4, ARPC2, ATP1B3, ATP5ME, ATP6AP1, ATP6V0C, BATF, BIN1, BTG1, C1QBP, CAPG, CCL17, CCL19, CD248, CD55, CD6,
CD63, CD74, CDCA7, CEMIP2, CITED2, CLDND1, CLU, CNDP2, COX5A, CREM, CSF2, CST3, CST7, CTSH, CYBA, DDIT4, DEK, DUSP1, DUSP2, DUSP4, EEF1B2, EIF5A, EIF5AL1, EMD, EWSR1,
FGFBP1, FKBP5, FSCN1, FTH1, FXYD2, FXYD7, GADD45B, GAPDH, GEM, GIMAP1, GIMAP4, GIMAP6, GIMAP7, GLS, GSPT1, GUK1, GZMB, GZMH, H1-10, H2AX, HERPUD2, HLA-DQA1, HLA-DQA2, HLA-DRA, HLA-DRB1,
HLA-DRB3, HLA-DRB4, HLA-DRB5, HNRNPAB, HNRNPD, HNRNPK, HSPB1, IDH2, IDS, IER2, IL9R, IRF1, ISCU, ISG15, ITGB1, ITM2A, ITM2B, IVNS1ABP, JTB, JUN, KHDRBS1, KLRC1, KLRC4, KRT14, KRT5,
KRT86, LAT2, LCP1, LDHA, LGALS1, LGALS3, LGALS7, LGALS7B, LMNA, LPAR6, LRP1B, LSP1, LTB, MAD2L2, MAP1LC3B, MAP1LC3B2, MCM7, MLEC, MPG, MRPL41, MT-ATP6, MT-CO2, MT-ND2, MT-ND4L, MT-ND5,
MT-ND6, MTDH, MTLN, MYCBP2, MYDGF, MYH9, MYL12A, MYL12B, NAA10, NDUFA11, NDUFA3, NONO, NOP53, NUCB2, OSBPL5, P4HB, PDIA3, PFN1, PGK1, PLP2, PNRC1, PPP1CC, PTGER4, RALY, RANBP1,
RASAL3, RGCC, RGS1, RHEB, ROMO1, RPL10A, RPL12, RPL13A, RPL23, RPL27, RPL27A, RPL34, RPL36, RPL37, RPL37A, RPL37AP8, RPL38, RPL39, RPLP2, RPS17, RPS19, RPS2, RPS20, RPS21, RPS27,
RPS28, RPS29, RPS5, RPS8, RSRP1, RTN4, S100A10, S100A8, SAMSN1, SCML4, SDF2L1, SDF4, SEPTIN11, SERP1, SFPQ, SIT1, SLC25A39, SLC66A3, SRGN, STMN1, TAGLN2, TCF25, TERF2IP, TMA7, TMA7B,
TMEM165, TMPRSS11E, TMSB4X, TMUB1, TNFRSF18, TOMM7, TPM4, TRADD, TRAT1, TRIR, TSC22D3, TXNIP, UBC, WDR1, XCL1, XCL2, YBX1, YWHAQ, ZFP36L1, ZNF800

Gene list: PMC8477535-12943 2021 1419 MOESM11 ESM.xlsx-Mal Clone Follow Up Vs tumor-Unnamed 0
Study: PMC8477535
